Immunoblastic Lymphadenopathy
Rattus norvegicus, Rat Genome Database disease ontology annotations

A disorder characterized by proliferation of arborizing small vessels, prominent immunoblastic proliferations and amorphous acidophilic interstitial material. Clinical manifestations include fever, sweats, weight loss, generalized lymphadenopathy and frequently hepatosplenomegaly.

Identifier: DOID:9004253
Synonyms: Angioimmunoblastic Lymphadenopathies; Angioimmunoblastic Lymphadenopathy; Immunoblastic Lymphadenopathies
Parent terms: is a lymphoproliferative syndrome; is a Lymphadenopathy
Evidence codes: ISO sequence orthology

Genes annotated directly (4):
- Rhoa (ras homolog family member A): ISO from CTD PMID:24413737
- Dnmt3a (DNA methyltransferase 3 alpha): ISO from CTD PMID:24413737
- Idh2 (isocitrate dehydrogenase (NADP(+)) 2): ISO from CTD PMID:24413737
- Tet2 (tet methylcytosine dioxygenase 2): ISO from CTD PMID:24413737
